# CTCF_C2C12_mm9_1 (part 1 of 2)

Organism: Mus musculus (genes given as human orthologs)
Source: Harmonizome dataset ENCODE Transcription Factor Binding Site Profiles
Set type: transcription factor binding site profile
Association: gene-transcription factor binding site profile associations by binding of transcription factor near transcription start site of gene in cell line
Measurement: transcription factor DNA-binding by ChIP-seq

Genes (4001):
KIAA0232, ABCC1, SART3, COL1A1, PYM1, SCRN2, RNPEPL1, CFAP77, SAMD4B, SLC12A6, SBK2, RNF103, CYB561D1, FOXA2, PDZRN3, NOB1, CTCF, BACC1, VPS18, LGR6, UIMC1, PRKG2, LYZL4, RPE, GRN,
DISP2, ZNF346, HSD3B7, LDLRAD3, SIX1, ALOXE3, DOCK5, SPOCK2, SPRY2, B4GALT6, FHIP2A, CDK17, TCP11, TIMELESS, MYCBP2, TMEM238, ADRM1, CDC42EP1, DOK7, PPIF, CEMIP2, FAM124A, ETS2, MLST8, PPY,
JMJD4, KDM6B, C15orf40, ADORA2A, CFL1, IRAK2, ATXN7L1, ECD, GAREM2, YPEL5, PNPLA3, B9D2, PRRC2A, IDH1, CHMP5, KCNJ4, POLD1, PRKAB1, SNAI2, WBP4, SCD5, CBY1, ZFP36L2, ADAMTS2, TANGO6,
SLC20A1, RNF214, TNNI3, FZD8, SNORD1C, LRRC8B, SRGAP1, LSM4, TMEM198, DACT1, SLC30A1, TSC22D2, MTFMT, FGFR1, GALNT4, B3GAT2, SYS1, BCAR3, WDFY2, GORASP2, TMEM267, POFUT1, CDC25A, SOCS1, PARL,
YLPM1, DIP2A, EIF4E, GRIN2C, ATG16L1, ENDOV, SH3BP1, TCF25, CNN3, AJM1, CD81, ATL1, NUDT6, NEK7, FZD7, LRP10, LRCOL1, HS3ST1, GLIS3, MMP17, WDR37, NBEAL2, C17orf78, MAP3K2, FNTB,
RELL1, EFNB1, CCDC85B, SCAP, GPR107, PHC2, RGS3, VEGFA, STK38L, CCDC186, KIF26B, CNOT10, DMAC2L, RHBDF2, USP2, APOB, MARCKS, NARF, RADIL, ZZZ3, BPTF, LAMA1, KIF26A, ZNRF1, CDC42EP3,
SLX9, BOLA3, LEPROTL1, PSIP1, KLK10, SENP5, TGM2, SIX5, C1orf50, NAA16, TCAF2, DOP1B, TUBGCP4, TBX2, METTL24, EXOSC6, MYO1C, ACTN1, BCLAF3, ATF1, DHFR, PLEKHG2, ARHGAP26, ASB16, UNC5C,
NKAIN3, SMPDL3B, TP53I13, TMEM82, TPT1, RAMAC, STX2, DSTYK, ANXA5, FAM149B1, ATP1A1, NSG2, SNORA44, APC, CPZ, GRM8, ALDH18A1, LEMD1, ST6GALNAC6, FGF7, PCDHGC3, M1AP, ATXN7L2, UBQLN4, THOC1,
LRRC75B, REV1, AZIN1, CNEP1R1, OLFM2, WFDC12, MAP2K7, S100A14, CILK1, TRIB1, NGFR, NKPD1, XRCC5, KCTD18, SYT13, BHLHE40, DUSP12, MED15, SAT1, KDELR1, PPP2R5B, WDR18, DESI2, CLYBL, KITLG,
B3GALNT1, RUVBL2, GCH1, TMCC2, ERFE, PPM1G, SMARCD2, SLC25A11, ANO10, ELF4, POLR3A, RBM45, WIF1, UAP1, IPO9, RUFY2, DIRAS2, DEPP1, PMP22, RASSF5, NUPR2, DNAH2, CORO2A, HNRNPU, RPS6KA1,
H4C11, HS1BP3, HOXA9, ERC2, GALNT7, FHOD1, PKM, MIOS, SERTAD1, PAXBP1, BYSL, TTC5, PLAGL2, CNIH1, MCPH1, SNORD2, MIR5100, SOCS3, CCP110, MIDN, TTC33, PTPN13, PALS2, NUP62, ZNF208,
TACC1, PRICKLE1, UQCC2, FAM178B, TPH2, RASGEF1B, GJD3, IGDCC4, APOO, WRNIP1, TNFAIP3, TOR2A, LBH, APOL2, ADAM19, WRAP53, DNAAF2, EIF5B, ZNF560, AFDN, FOXP4, ZNG1A, PRKAR2B, LXN, SLC30A3,
PLA2G12A, MATR3, NOG, GNA14, DCAF10, SMAD4, FOXA3, MED4, NDUFA12, RASL11A, INHBB, MTUS2, RERG, MIR718, CNMD, MARCHF5, POLG, ACBD3, HNRNPK, TMPO, HAUS8, SNX33, SSH2, TMEM260, PLPP6,
MYOG, SLC75A1, SIRT7, GLB1, RAP2B, PRPF40B, STK4, POM121, SMIM8, THAP2, NXPE3, PDLIM7, CRY2, ZPBP, RPS27L, GEMIN4, TKFC, GRK4, LIMK1, LIX1, VWA8, MARCHF7, ARF3, ACCSL, FOXRED2,
UBR5, SPPL3, VMA22, PPARA, NUP50, OVCA2, SCX, UCHL3, DOCK1, ROGDI, HDDC3, PRTG, SCN3A, NCOR2, CDK2AP1, VPS26A, NGDN, TNRC6C, CLEC4G, MRPS18B, SIK2, CRB3, TANGO2, VPS16, RACGAP1,
TREX1, CYB561A3, SORCS2, GPR157, DDX41, SH2D4A, METTL2A, MORF4L1, CIAO3, DPY19L1, POFUT2, HHIPL1, XPR1, RETREG2, C4orf36, RANBP9, AP1M2, NOL11, VAPA, RNF166, RHOT1, TMEM109, ITPK1, SLC39A8, FBXO33,
KRTCAP2, FAM228B, GNPNAT1, IFNG, UGGT2, GPHN, CPNE8, KCNK13, CBX2, TUBB, CHRNG, SNX11, SLC6A6, BLTP3B, CYP46A1, FERMT3, TLCD1, FNBP1L, NOTUM, PLEC, CFAP210, APOBEC3B, ARL5C, IRS1, CNOT6,
TP53I11, FLRT2, COMMD1, DHX16, SERTAD3, MEMO1, COL12A1, ESRRA, SEMA5A, MYO19, XPO4, LSR, FASN, MEGF8, SMAD7, SEMA6D, USP42, BRD1, STX16, PHYH, USP15, CDC40, ALOX12, TMEM268, RRAS2,
NR2C1, PIERCE1, MARF1, CNTNAP4, PSMC3IP, TRAF5, HTRA3, PHLDB1, CCDC73, DNAJC27, VAV2, GIMAP3P, DMRT2, DENND6B, MTMR10, LAMTOR2, EPS8, MTF1, SEMA4B, GRAMD1B, ANKS1A, ADCK5, TAX1BP3, SF3A3, MTMR6,
KLC2, ZMYM2, SFRP2, SOS2, ENC1, CD276, DPY19L4, CIROZ, ERLIN2, POLE, TNK2, MFHAS1, CLCN3, SNAI1, CXCR4, APOLD1, BCL2L11, MIR1199, CMTM4, NADK, FUT8, FUZ, CREB3, HDLBP, DIAPH1,
IFT46, PCYOX1L, PANK1, JUN, ELN, TRAPPC3L, AP5S1, RBM4B, RUSC2, MCAT, STK32B, TMEM92, STAG1, GLYCTK, KIF23, RNF149, SNRNP25, GCN1, ZYX, EVC, NPAS4, ZNRF3, DEK, HROB, DDT,
RFLNB, MIR145, TTC39C, DCTN1, WWP1, SAP30L, TMEM150A, SRGAP2, SNX19, CARS2, HOMER3, GLI1, KHK, FRMPD1, S100A1, EFNA2, CLCC1, APP, ITPR3, THAP7, VPS29, SLC33A2, B3GNT9, ZCCHC9, DUSP4,
KMT5A, RXFP3, SLC30A5, FADS3, COA8, TSC22D3, ZNF420, NRXN2, EML5, FOXK1, CENPS, LSM11, MUC1, TNNT3, EMC6, CDK5RAP3, SH2B1, SEMA3F, RMI1, HBP1, SMARCC1, RABGGTA, EFEMP2, SPATS2L, POLA2,
ISCU, LATS1, TFAP4, SH3RF1, FAT4, AGPAT2, PRSS57, CORO1C, AMMECR1L, CRLF3, ANKHD1, IKZF1, PCNT, ATXN3, UBE2L6, CNPPD1, EDAR, DDX47, M6PR, E2F6, SEPTIN2, ID4, RB1CC1, SNRPE, EPHB6,
ATAD2B, CTHRC1, BSCL2, GLTP, RNASEL, MAP2K2, MYCN, DCAF6, ENDOD1, FDXACB1, DRD1, CXCR1, CLIC4, PTEN, GPR88, GBE1, DERA, RNF14, NCK1, DTX2, INKA1, ALCAM, LRRC8D, LARP1B, YTHDC2,
PXDC1, ACKR3, IL17RC, ABHD14B, CERK, DIP2C, RBPMS, EXOC6, SSNA1, GADD45A, IRGQ, GRHL1, CREBL2, HEXIM1, FCN1, ASF1A, LIG4, LIMD1, MTHFD1L, TIPARP, TMED3, GAS2L1, CCL1, NOP14, PIGO,
RPGR, COMT, RABEP1, PLXNB2, HAS2, CEBPD, CACNA1S, UBE2D2, YJU2, CDK5R1, FLOT2, ERO1A, PRSS41, ITGA8, RPN2, CERS1, GALT, OCEL1, RBIS, ATF5, PSTK, ZNF764, PLEKHF1, CDK2AP2, E2F5,
KCNF1, HAUS4, RFC4, RAB10, TOP1MT, C1QBP, LIMK2, UQCRC1, PAWR, MC3R, BMP1, MEX3B, SOCS2, RABAC1, CCDC92, AMIGO3, TMEM132A, BBS1, CCIN, MACROH2A2, ST3GAL5, BACE2, ITGBL1, SPATS2, SPATA33,
CALHM5, ADAMTS17, SH3BP4, SAP25, PSORS1C2, EML3, TRPC3, PCGF2, UBE2Q1, GAREM1, SPATA2L, PRADC1, PPOX, ENOX1, CAPN7, HMGCS2, VCP, MRPL23, PMM1, LRRC75A, KIAA1191, CHP1, GTF2H2, ACBD4, FAM20A,
COXFA4L3, EPC2, BAG2, LTBP1, WNT7A, MTCL2, AKT1, CHD1, MCFD2, PCGF1, ARL8B, FAM181B, DOT1L, SMIM15, APPL2, MAFB, PHRF1, ALDH1A2, GPR39, IL12B, RPS19, KDM3B, PIGV, ZFTRAF1, ADRA2A,
SRD5A3, CTXN1, UBALD1, ILDR2, PDIK1L, UBE2Z, NRM, SERPINB9, DYNLL1, DYNLT5, TMEFF2, AXIN1, USH1G, FXN, ACER2, BAZ1B, SDF2L1, SHB, PIH1D1, INPP5A, NTN5, RNFT1, PTGR1, SLC35E4, CSMD3,
REPS1, SPATA1, PUM1, RYR1, INO80D, TRAF7, LACTBL1, SCN5A, LPGAT1, PLK4, NAT14, TJP3, TRIM24, ZNF639, B4GALT1, SEMA4G, KCNQ3, MAST4, OTUD3, RIN3, PHLPP2, SP3, EHD1, ROBO1, TAF1C,
LRP2, RPL7L1, MAP3K4, CUL4A, AURKAIP1, SCO2, TRIM47, TNFRSF21, CCDC59, NT5M, EHMT1, DOCK8, WIPF1, DNM1L, RBPMS2, FANCA, SERINC3, ASAP3, SCARB2, AUP1, MAN2B2, EXOC8, CACHD1, TIMCC, PDXP,
CRLS1, MYO3B, MIR148B, GDF1, AREG, CSGALNACT1, ZNF593, MAPK9, CLK3, BATF3, CAV1, ADD2, NOP56, ZBTB41, BCL2L1, BTBD16, SLC9A9, GIT1, NPFF, TNS3, HLA-E, MAGI3, CRBN, RAPGEF3, PLPP5,
JUP, COG2, RPS20, CDK13, TMED2, CGRRF1, MESP1, TIMP2, NUP133, ABHD5, ATPSCKMT, AOC2, PLCH2, GPR156, RBPJL, RCOR3, RHOC, RASIP1, PRKAG1, NCOA5, CCDC6, SPOCK1, PLIN3, GLE1, RHOF,
H3-3B, KDM1A, LRP11, RPL38, DDX6, SLC16A11, NRARP, ADNP2, SLC1A4, INTS8, KHDRBS3, TCAM1P, ABCC10, GUCA1B, ZNRF2, PIK3IP1, EPHB3, NUDT1, TRIO, COX15, KIF1B, CRH, FBL, MAF1, POLR2C,
FBXO43, MAP3K12, ABL1, L2HGDH, C1RL, GLIPR1L1, ESR1, PRMT1, CSRNP1, ZFP82, C11orf58, CALM2, SHLD2, PRAG1, LRRC66, RARS1, GDPD2, GSE1, DIP2B, APMAP, FST, EXT2, LRBA, AOX1, NBEA,
PLBD2, FAM78A, GOSR1, RASGEF1A, B3GALT6, HAUS7, MAPKAPK5, MRM1, PTGES2, MRPS2, SDK1, BAHD1, ROBO3, DRC2, CYB5R3, SEMA3C, AMDHD1, BCR, TMEM65, CAPN5, INHBE, SNORD93, FGFR2, ARMC5, PTOV1,
LRRTM3, ATL2, NCKAP1, ARHGEF17, TGFB3, AKR1B1, LRRC8C, CUL1, PLXNC1, MIR187, CLIP1, SLC25A33, RASGRP2, BAMBI, TNFRSF11B, MECOM, GLIPR2, NAA20, TGIF2, ABHD13, SYPL1, C21orf91, ACE, ZNF319, HNRNPUL1,
ASB4, KIRREL1, C2orf68, ZNF423, ANKRD39, TAPT1, TADA2B, TLE1, DUSP10, TWIST2, HTR7, RAMP1, SLCO3A1, ABLIM3, S1PR1, ENOPH1, EID2B, RPS6KA5, HCRTR1, MYO5A, PLEK2, BSG, RIPOR1, CCNJL, UBTF,
ST3GAL1, RAB29, CABIN1, TTC7B, PRPF38B, ZNF710, DNMT3B, LRRC15, HINT1, KIF13A, PRXL2C, ENTREP1, DONSON, POU2F2, CARM1, GSTM1, SNCG, SANBR, ITIH4, ATP6V0E2, RSPO2, POGLUT2, LTB4R2, TMPRSS9, IFT38,
PTPN9, YTHDF2, CNDP2, MIR18A, DUSP5, COXFA4L2, ARL6IP5, BTG2, MMP14, RIMBP3, YBX2, SATB1, IL4I1, PKP4, ZC3H15, TOR1AIP2, KIDINS220, AGO2, PRPF18, FUT9, GPR37L1, PINX1, HECTD1, RMND5A, VTA1,
JUND, TMOD1, TENT5B, AMOTL2, TRIB2, UBTD2, LRRC71, KCNA7, ZCWPW1, PRP4K, SMNDC1, KCNG3, CDK19, ODAD4, ZNF592, ACAA1, MGAT5, PSMC4, YWHAG, CDR2L, IDUA, RAB2A, C1QC, DGKZ, NAA60,
DUOXA1, TAL2, CSHL1, ZDHHC6, DCAF17, SLC12A3, MARCKSL1, RAI1, UBL3, FGF19, PPP4R2, NIBAN3, GDPD1, CLU, NUDT17, FABP5, TOP2B, TPGS1, STEAP2, SNCB, SPAG1, RTN4RL1, MIR3960, KCTD6, TBC1D7,
CALR, ADCY8, KLF1, SRP9, RNF122, DLEU2, CAB39, F8A1, PARP16, KLHL21, LYRM9, C5orf63, MBD3, PPP1R14B, ACAP2, CCNG2, SPNS1, CARMIL1, DUSP16, CCDC38, TMEM11, RAPGEF1, EGR1, RCOR2, ICOSLG,
ORAI1, ITPA, TMEM62, CAD, AGFG1, TMEM179B, TCERG1, LRRC7, CDC16, AGO1, MED23, PLXND1, SCARNA2, RAB3IP, RSPH6A, HHEX, ZCCHC4, EGLN3, PTGES3L, CHADL, GSK3A, ASCL5, ZNF638, IER5L, MAP3K6,
ILF3, B4GALNT1, ITGA10, P4HA1, FOXC2, FAM89B, NCAM2, GATB, NECAB2, SYNGR1, TMOD4, STAT1, RUMY1, MYOZ1, CD6, MAP4, BRPF1, SIK3, SNORD52, UBA2, NTS, COPG1, TMEM138, MAFF, CNNM2,
PRSS38, BEST1, ARHGAP21, SLC35D1, PGGHG, LMAN2L, CRLF1, SPR, ANKLE2, ANGPTL6, ANKH, AP3S1, MAP7, EIF1AD, DEXI, RPP25L, PRCP, FBXO11, TTYH1, ANKRD63, CSF3, RND2, ABHD17B, SNAPC2, CISD2,
NPR3, SLC25A22, CHST15, HNRNPDL, CFAP299, AANAT, ESYT2, NAP1L4, EIF3G, MOV10, TMEM229B, PARP9, SHOX2, GRB14, GLRX2, DUSP22, CCSAP, PYGO2, LEO1, CIBAR2, G0S2, DHCR24, RPUSD2, FAM133B, STIM1,
LRRK1, FOXC1, TM9SF2, CNTNAP1, RCC2, COQ2, NPTXR, POLR3G, LRP2BP, APPL1, SUSD6, FRS3, HIVEP2, MRPL39, GADD45B, SHISA5, ERAP1, HNRNPL, TAS1R1, C1orf174, CALCB, HAPSTR1, CABYR, COL13A1, LTB,
GNG3, RPL5, ATMIN, MEAK7, DHRS7, VPS37A, BAZ2A, LIPT2, RXYLT1, INAVA, UQCRH, ACCS, MND1, FAM117B, P4HB, FIMP1, AMH, RNF215, APEX2, SLFN12, RPL14, SF3A1, WDFY3, DDX46, RHOV,
CDIPT, TMPPE, THAP12, SPSB2, FGD6, MIF4GD, HIP1, HMG20B, PEG3, GRK2, FLT3LG, LRRC45, PSMC6, TTLL4, FZD1, CCNA2, RPS15, CA13, OXCT1, ELF3, MIR24-2, MEAF6, GNG5, RPL36A, VPS4A,
FANCF, COX19, SSBP4, TSPAN18, DHX8, PLK2, SLC52A3, PIM1, TMEM14A, ELAC1, KAZALD1, YIF1A, SSBP1, BTC, RETREG1, ABTB1, AKAP8L, PENK, PLXNA2, MYRF, MARCHF6, CAMK2N1, AADAT, GPX4, C16orf90,
SMYD2, NHS, RGMA, UCK2, CRTAP, CA14, RAPSN, DENR, TPST2, CCDC124, FAM43A, DHX58, TWF1, MSRB2, DET1, SLC5A3, CDC73, EXT1, KLHL27, TSLIG3A, PTGR3, SH3GLB1, ZNF746, SNHG7, SNED1,
PPP1R14A, NECAP2, ALG5, ATP6V0D1, TRABD2B, CARHSP1, METTL21A, DNAJB9, TM7SF2, LDLRAD4, P2RY6, DDX17, NPR1, HSCB, CENPI, RUBCNL, CUX1, ABHD16A, WSB2, IRF1, EIF4A2, BOD1L1, PALM2AKAP2, EFCAB14, PSMD1,
CEP164, FGFBP3, THCYTX, ADRA1B, DTWD2, MTX3, DLX2, TIMM22, SMC3, KMT2B, CDK20, FUT7, OGFOD2, ATP5F1D, ADAMTSL2, ANKRD6, TEAD3, ITGA9, SEC61A1, CCN1, TBC1D24, XKR6, CHSY1, FBXO42, ASPH,
GRIN2A, AAAS, FES, HPCA, TMEM198B, BEND6, FOSL2, SLC16A14, INPP5E, ZBTB7B, DAGLA, BMS1, KSR1, CDH23, TRRAP, PCBP1, PLXNA1, C11orf86, TEX22, ZNF251, CAPN1, ARL15, ST7L, SNX9, FOXS1,
SLC25A1, MAMDC2, SSR4, ATF3, ACOT11, NLRX1, FBXL5, NUS1, IGFBP7, IFT122, NPEPL1, TRAPPC5, CRTC2, TBC1D8, ZC3H7A, ACADVL, ERCC6L2, DST, ANKLE1, NATD1, SNORA16A, CHD7, TMEM220, SMIM1, C9orf40,
TSPYL1, MXD1, SLC25A5, KCNH1, LPIN2, GALNT11, HUNK, FAF1, SLC22A23, USP28, MAPK6, TAAR9, MSL1, HOXD12, KIFC1, MATCAP1, NEUROG2, TEAD1, C1R, NUDT8, PHTF2, OSBP2, SYNJ2, SLC61A1, LRWD1,
NR6A1, SNORD110, ANKRD44, PEAR1, LRRC8A, OLFML3, APBA1, MIR2861, IL20RA, ATP8B2, HSD17B14, GLO1, CST6, SIAH2, RPS6KA3, NHERF1, ABCD4, ABCB4, METTL25B, GPC1, FAM167B, SLC38A2, KLF13, ANP32B, YARS2,
TBCB, MAPK1IP1L, ATL3, ASAP2, RPL11, PIK3C2B, IFT25, NDUFAF6, FOXJ1, TCIM, EEF1E1, KAT6B, CDS2, ATP5ME, SH3GL1, RBM43, FRG1, DOCK9, EVC2, PITPNM1, VAMP4, KAT6A, RUNX2, CENPV, MYC,
MEGF10, FYN, PCBP2, AP3M1, CYRIB, RPL18A, APBB2, RNF207, NEO1, GJA4, ODF2, FXR2, RHOD, NOP9, CERCAM, ATP2C2, ERMP1, FGFRL1, SHCBP1, GRAMD2B, MINDY4, MDP1, MS4A10, DALRD3, PDE5A,
MC1R, AVPR1A, ATP5MJ, DUSP28, RALGAPA1, FOXD2, DNMBP, B3GNT7, ELOVL1, ZDHHC18, BEND3, DNAI1, NOXO1, RAC3, NFIX, TUBA1B, ICAM4, RPS3A, ATP11C, MAP3K8, NDUFAB1, NEK3, GPR153, TNS1, RBM12B,
MROH8, COIL, TARBP1, EREG, CADM1, CLCN2, FKBP5, FAM199X, KREMEN2, YTHDC1, HIF1AN, STIM2, JAK1, TJP2, ZNF598, PDZD9, FAM120AOS, OCSTAMP, FLVCR2, SKI, DDB1, ZNF48, AXIN2, SLC9A4, TBC1D25,
ANTXR1, CD9, ZFP2, PHF1, GMDS, AGAP1, ADAMTS7, DNASE1L3, P2RX4, CDC123, ZSCAN29, AQP5, HS2ST1, SERPINB1, HES1, CCDC83, HACD2, SELENOO, AFG2A, SLC5A6, CR1L, LAMC1, EMP2, SRF, PNP,
MAPKBP1, SAV1, TPCN1, DNAJC22, NHEJ1, OSBPL3, BLTP2, TBX18, CCDC142, BAHCC1, MARS1, RIPK1, ACTA1, TMEM141, KBTBD13, WDR81, ULK3, UPK2, SCPEP1, OMA1, OXSR1, AHR, CHMP1A, ARRB1, AHI1,
SPRY1, RSAD1, FADS2, ARRB2, CATSPER2, TPBGL, HIVEP1, PRRG4, RCAN2, CDKN2AIP, NECTIN1, CDC34, ATOX1, FKBP4, DDR1, BNC2, PTPRT, CDH24, CORO2B, ARVCF, AMN, ISY1, PISD, IRX2, ISG20L2,
SNAI3, ZBED3, GSTO2, DUSP7, FAM171B, FFAR1, BTBD2, HSP90AB1, GIGYF2, RHOU, ANKRD9, NECTIN2, FAM220A, C2CD4C, CASKIN2, ZNF3, VIPR1, MCIDAS, DDAH2, CAMTA2, ANKRD2, STAU2, GUCY1B2, TMEM126A, MTMR12,
MORC2, HDAC10, QTRT2, ZFP91, SLC12A2, SLC37A2, PPP2R2D, TRIP6, TBX6, EIF2S3, KPNA6, KLHL22, VMO1, TSPAN2, NRTN, RBP7, MYL6, ALPK1, RPP21, PTS, BCAS2, SLC13A5, CDC42EP4, MRPL38, NSUN6,
TMCC3, XPO1, PPP1R3B, MISO1, RNF43, SIGMAR1, TMPRSS6, THBS3, WDR45B, CXCL12, SOX6, FAM8A1, POLR1F, DEF6, ZNF777, LRRC59, ALDH7A1, PFKL, CRIP2, SPSB4, KIAA1328, WFIKKN1, TMEM44, CAMK1D, SLC60A1,
LSMEM1, ST6GALNAC4, ITPR2, GFM1, NEDD4L, NOL7, ZFTA, HAPLN1, PDXDC1, SLC36A1, SMYD3, NDUFS2, SHISA8, CAPN2, P4HA3, GPC6, ACOT2, PXMP2, TESK2, HSD17B8, KPTN, DDX23, CHD9, DRC12, PLCB1,
CDV3, ATRN, ZBP1, MYCL, VKORC1, DCLK1, CYP1B1, HMGA1, MIEF2, DNAJB14, TMEM242, H2BC13, NTRK1, SWSAP1, U2AF2, FAM227A, B4GALT2, STK40, TNNI2, PYCARD, GEMIN5, B3GNT8, PRKN, KATNBL1, ATXN1,
AFAP1L2, SYNRG, AIRE, TNNT2, FZD2, ARHGAP30, DRC8, STOX1, CCDC191, CXXC1, MATCAP2, SMIM14, CLDN1, ABHD1, REV3L, STRA13, IL27RA, IMP4, SCARNA17, NES, SMAGP, PEAK1, MIR425, TRIM28, PDE8A,
GTPBP4, ZFP41, SLC12A9, PTPRU, SVIL, MTHFD2, CACNB3, PIP4K2A, ARID5B, PYCR3, CATSPERZ, TEX264, LPAR1, PPP2CB, LETMD1, EFNA1, POMP, LARP1, ARL5B, SLIT3, SKIL, HECTD3, KMT5B, RANBP2, CHEK2,
CGREF1, MYD88, AMZ2, NXN, PER1, PRR5, C8orf82, SYT12, TTC39B, AFG2B, BANF1, NFIL3, GPR3, CLPTM1, ASCL4, NFS1, PIK3R5, NHP2, ATP5MC2, NPR2, CCR10, SLC60A2, JADE2, MELTF, RPLP0,
MPC2, RNU11, FLII, GDF15, XBP1, TONSL, INTS1, SOX18, KIAA0040, HRK, DTX4, HMGA2, SIN3A, ZNF202, ABCA3, TGFB2, MTRES1, RICTOR, EIF4ENIF1, H2AC25, GET1, HOMER1, TMEM106C, CCDC110, MED13L,
RMDN1, HTRA2, FMC1, IGFBP5, PTPN7, MIR92B, FHOD3, POLR2J, TCEA2, PRMT9, SLC22A15, NAE1, TSFM, SRXN1, USP29, GAD1, GCC1, FERMT2, DPH7, PAQR8, HDAC2, C1QL3, MAFK, CIZ1, TMEM208,
TOX4, RHOG, CEBPB, RUNDC1, SLC9A1, PTMA, JAG2, RAB32, MYLIP, MRPL17, BPI, MAP2K3, CDH10, MIR449A, AFF4, EBF4, PCED1B, YRDC, TMEM60, DCAF5, GPR160, AIP, HCN3, CCR4, TRAM1,
TBL1X, CASP2, SEC24B, BMI1, NMT2, ARID1A, PRMT3, CHMP7, ELOB, SETBP1, SLC52A2, TPGS2, IRAK1, RPP14, GOLGA2, EPB41L1, TSR1, GMFG, NRP2, MRPL33, RCOR1, EEF2KMT, IER3IP1, GATA2, RASD1,
LEMD2, EDN1, XYLB, PIP5K1C, YDJC, UBE4A, FCHO2, WDR41, KRAS, FEM1A, SPTAN1, SFR1, TIMM21, NUB1, SLC66A2, SWI5, BCL9, DTD1, PMPCB, MORN3, ERCC4, FGF9, GFER, RTN4R, NAPRT,
MSANTD1, NIFK, CNR1, DVL2, NCS1, TMEM184B, ESR2, PCOLCE2, GNL3, CHD1L, METTL25, TRAF6, MOGS, ITGB3, TLR6, ARPC3, QKI, ECHDC1, GIPC3, AAMDC, IQSEC1, CFAP100, DIPK2A, SOX4, IDNK
